Transcription factor: Mafg (Maf bZIP transcription factor G)
Species: Mus musculus
Database: TransmiR v3, ChIP-seq

Level 1: binding at a predicted promoter (8):
mmu-mir-101c mmu-mir-138-2 mmu-mir-219c mmu-mir-6236 mmu-mir-6360 mmu-mir-671 mmu-mir-6936 mmu-mir-760
